# MP_ABNORMAL_SINGLE_POSITIVE_T_CELL_NUMBER

Organism: Mus musculus
Source: MSigDB 2026.2.Mm, Mammalian Phenotype Ontology

anomaly in the number of T cells bearing either CD4-positive or CD8-positive markers on their surface

Members (85):
- Abl1 (Abl proto-oncogene 1, non-receptor tyrosine kinase)
- Adrm1 (adhesion regulating molecule 1 26S proteasome ubiquitin receptor)
- Aff1 (AF4/FMR2 family, member 1)
- Arid5b (AT-rich interaction domain 5B)
- Asxl1 (ASXL transcriptional regulator 1)
- Atm (ataxia telangiectasia mutated)
- Bcl10 (B cell leukemia/lymphoma 10)
- Cbl (Cbl proto-oncogene)
- Ccr7 (C-C motif chemokine receptor 7)
- Cd247 (CD247 antigen)
- Cdk6 (cyclin dependent kinase 6)
- Clec4a2 (C-type lectin domain family 4, member a2)
- Col10a1 (collagen, type X, alpha 1)
- Copa (coatomer protein complex subunit alpha)
- Crlf2 (cytokine receptor-like factor 2)
- Dclre1c (DNA cross-link repair 1C)
- Diaph1 (diaphanous related formin 1)
- Dicer1 (dicer 1, ribonuclease type III)
- Dnajc3 (DnaJ heat shock protein family (Hsp40) member C3)
- Dock10 (dedicator of cytokinesis 10)
- Dock2 (dedicator of cyto-kinesis 2)
- Dsg3 (desmoglein 3)
- Ebf1 (early B cell factor 1)
- Elk4 (ETS transcription factor ELK4)
- Fnip1 (folliculin interacting protein 1)
- Foxn1 (forkhead box N1)
- Gnai2 (G protein subunit alpha i2)
- Gpr174 (G protein-coupled receptor 174)
- H2-Ab1 (histocompatibility 2, class II antigen A, beta 1)
- Hax1 (HCLS1 associated X-1)
- Hivep2 (human immunodeficiency virus type I enhancer binding protein 2)
- Htra2 (HtrA serine peptidase 2)
- Ikzf1 (IKAROS family zinc finger 1)
- Il15ra (interleukin 15 receptor, alpha chain)
- Il2 (interleukin 2)
- Il2rg (interleukin 2 receptor, gamma chain)
- Il6st (interleukin 6 signal transducer)
- Il7 (interleukin 7)
- Itgb2 (integrin beta 2)
- Jak3 (Janus kinase 3)
- Klhl6 (kelch-like 6)
- Lag3 (lymphocyte-activation gene 3)
- Lck (lck proto-oncogene, Src family tyrosine kinase)
- Lcp2 (lymphocyte cytosolic protein 2)
- Ltbr (lymphotoxin B receptor)
- Mcl1 (myeloid cell leukemia sequence 1)
- Mdm4 (MDM4 regulator of p53)
- Myb (Myb proto-oncogene, transcription factor)
- Nfkb1 (nuclear factor of kappa light polypeptide gene enhancer in B cells 1, p105)
- Nfkbia (nuclear factor of kappa light polypeptide gene enhancer in B cells inhibitor, alpha)
- Nlrp1a (NLR family, pyrin domain containing 1A)
- Nos2 (nitric oxide synthase 2, inducible)
- Npy1r (neuropeptide Y receptor Y1)
- Pax5 (paired box 5)
- Pknox1 (Pbx/knotted 1 homeobox)
- Pnp (purine-nucleoside phosphorylase)
- Pole4 (polymerase (DNA-directed), epsilon 4 (p12 subunit))
- Ppp3cb (protein phosphatase 3, catalytic subunit, beta isoform)
- Prkdc (protein kinase, DNA activated, catalytic polypeptide)
- Ptcra (pre T cell antigen receptor alpha)
- Ptpn2 (protein tyrosine phosphatase, non-receptor type 2)
- Ptprc (protein tyrosine phosphatase receptor type C)
- Rasgrp1 (RAS guanyl releasing protein 1)
- Rfx5 (regulatory factor X, 5 (influences HLA class II expression))
- Rhoh (ras homolog family member H)
- Runx1 (runt related transcription factor 1)
- Sell (selectin, lymphocyte)
- Sesn1 (sestrin 1)
- Sgpl1 (sphingosine phosphate lyase 1)
- Spns2 (SPNS lysolipid transporter 2, sphingosine-1-phosphate)
- Stat1 (signal transducer and activator of transcription 1)
- Stat2 (signal transducer and activator of transcription 2)
- Sting1 (stimulator of interferon response cGAMP interactor 1)
- Stk4 (serine/threonine kinase 4)
- Tcf3 (transcription factor 3)
- Tcf7 (transcription factor 7, T cell specific)
- Themis (thymocyte selection associated)
- Tnfrsf9 (tumor necrosis factor receptor superfamily, member 9)
- Tnfsf13b (tumor necrosis factor (ligand) superfamily, member 13b)
- Tpp2 (tripeptidyl peptidase II)
- Twsg1 (twisted gastrulation BMP signaling modulator 1)
- Vav1 (vav guanine nucleotide exchange factor 1)
- Xrcc6 (X-ray repair cross complementing 6)
- Zeb1 (zinc finger E-box binding homeobox 1)
- Zfp335 (zinc finger protein 335)

Exact source: MP:0008081
